Ic-b, Kidney
Homo sapiens, singleCellBase

Papers: Single cell transcriptomics identifies focal segmental glomerulosclerosis remission endothelial biomarker
Tissue: Kidney

Markers, PMID 32107344 (2):
ATP6V0D2, SLC4A9
